GOBP_PARTURITION
Homo sapiens, MSigDB 2026.2.Hs, GO biological process

parturition

Exact source: GO:0007567

Members (13):
CRH, CRHR1, CYP1A1, EDN1, HPGD, MAFF, MMP2, OXT, OXTR, PLA2G4B, PLA2G4C, PTGER1, PTGFR
